# GMP kinase activity

Organism: Caenorhabditis elegans
Source: Gene Ontology annotations
Aspect: molecular function
Evidence codes: IBA biological aspect of ancestor; IEA electronic annotation; ISS sequence or structural similarity

Catalysis of the reaction: ATP + GMP = ADP + GDP.

Genes annotated directly (3):
- dlg-1 (Disks large homolog 1): enables, ISS PMID:11161560
- magi-1 (Guanylate kinase;Membrane-associated guanylate kinase, WW and PDZ domain-containing protein 2;PDZ domain-containing protein): enables, IEA
- guk-1 (guanylate kinase): enables, IEA; IBA

Identifier: GO:0004385
Parent terms: is a nucleoside monophosphate kinase activity
